Compounds and their targets, Probes & Drugs
Organism: Homo sapiens

UCM-454: MTNR1B (cellular pActivity 9.8); MTNR1A (cellular pActivity 8.86)
UCSF7447: MTNR1B (inverse agonist; biochemical pActivity 5.99); MTNR1A (inverse agonist; biochemical pActivity 7.32; cellular pActivity 7.39)
[125I]S70254: MTNR1B (partial agonist; biochemical pActivity 10.96)
isoamyl-agomelatine: MTNR1B (partial agonist; biochemical pActivity 11.0)
S26284: MTNR1B (partial agonist; biochemical pActivity 7.0; cellular pActivity 6.96); MTNR1A (partial agonist; biochemical pActivity 8.85; cellular pActivity 8.51)
S22153: MTNR1B (partial agonist; biochemical pActivity 8.15); MTNR1A (antagonist; biochemical pActivity 7.95)
PD243675: MTNR1C (biochemical pActivity 7.69)
PD243526: MTNR1C (biochemical pActivity 8.02)
PD243646: MTNR1C (biochemical pActivity 8.43)
PhI, 2-Phenyl-1H-imidazole: MTOR (biochemical pActivity 4.0); NISCH (biochemical pActivity 5.9)
PD083690: MTOR (biochemical pActivity 5.25); PIK3CA (biochemical pActivity 7.18)
Compound 401: MTOR (biochemical pActivity 5.28; cellular pActivity 5.28); PRKDC (biochemical pActivity 6.57; cellular pActivity 6.55)
CHEMBL2087491: MTOR (biochemical pActivity 5.29); PIK3CA (biochemical pActivity 9.15); PIK3R1 (biochemical pActivity 9.15)
PD242245: MTOR (biochemical pActivity 5.4)
PD083840: MTOR (biochemical pActivity 5.45); PIK3CA (biochemical pActivity 7.66)
PD081265: MTOR (biochemical pActivity 5.45); PIK3CA (biochemical pActivity 7.92)
PD083133: MTOR (biochemical pActivity 5.63); PIK3CA (biochemical pActivity 8.0)
PDK1 inhibitor: MTOR (biochemical pActivity 5.75); PDPK1 (biochemical pActivity 9.0)
mTOR kinase Inhibitor 1: MTOR (biochemical pActivity 5.86; cellular pActivity 6.57)
PD081937: MTOR (biochemical pActivity 6.02); PIK3CA (biochemical pActivity 7.22)
PD082251: MTOR (biochemical pActivity 6.05); PIK3CA (biochemical pActivity 7.06)
PD081999: MTOR (biochemical pActivity 6.09); PIK3CA (biochemical pActivity 7.37)
PD081410: MTOR (biochemical pActivity 6.09); PIK3CA (biochemical pActivity 8.02)
PD084270: MTOR (biochemical pActivity 6.16); PIK3CA (biochemical pActivity 7.25)
PD134287: MTOR (biochemical pActivity 6.82; cellular pActivity 5.26); KCNH2 (biochemical pActivity 4.82); ATR (biochemical pActivity 8.22; cellular pActivity 8.05)
camonsertib: MTOR (biochemical pActivity 6.92); ATR (inhibitor; biochemical pActivity 9.83; cellular pActivity 9.26)
PD081973: MTOR (biochemical pActivity 6.93); PIK3CG (biochemical pActivity 6.39); PIK3CA (biochemical pActivity 8.3)
PD134323: MTOR (biochemical pActivity 7.02)
PD134325: MTOR (biochemical pActivity 7.06)
PD084842: MTOR (biochemical pActivity 7.16); PIK3CA (biochemical pActivity 5.34)
PD134351: MTOR (biochemical pActivity 7.17); PIK3CA (biochemical pActivity 5.36); PIK3R1 (biochemical pActivity 5.36)
PD084048: MTOR (biochemical pActivity 7.19)
PD134328: MTOR (biochemical pActivity 7.28)
PD134341: MTOR (biochemical pActivity 7.32); PIK3CA (biochemical pActivity 5.5)
PD081339: MTOR (biochemical pActivity 7.32); PIK3CA (biochemical pActivity 6.22)
MTI-31: MTOR (biochemical pActivity 7.41)
PD080722: MTOR (biochemical pActivity 7.46); PIK3CA (biochemical pActivity 5.75)
PD085357: MTOR (biochemical pActivity 7.48); PIK3CA (biochemical pActivity 5.83)
PD085125: MTOR (biochemical pActivity 7.5); PIK3CA (biochemical pActivity 5.2)
PD134342: MTOR (biochemical pActivity 7.5); PIK3CA (biochemical pActivity 5.58)
